Organism: Homo sapiens
Source: Harmonizome dataset InterPro Predicted Protein Domain Annotations
Set type: protein domain
Association: protein-protein domain associations by sequence similarity to domain signatures
Measurement: association by computational motif search

Genes (37):
MYO1B, MYH13, MYO10, MYH10, MYO19, MYH15, MYO1C, MYO5A, MYO5C, MYH4, MYH3, MYH7, MYH6, MYH11, MYO15A, MYO6, MYO1F, MYO5B, MYO18B, MYH8, MYO7B, MYO9B, MYH7B, MYO16, MYO18A,
MYH1, MYO7A, MYH9, MYO3B, MYO3A, MYO1G, MYO9A, MYH2, MYH14, MYO1E, MYO1A, MYO1D

Gene set: Myosin head, motor domain
Link: https://www.ebi.ac.uk/interpro/entry/IPR001609
